OMIM Gene-Disease Associations
Organism: Homo sapiens
Source: Harmonizome
Disease- or phenotype-causing gene mutations for heritable human diseases or phenotypes curated from biomedical publications

NEK8 (?renal-hepatic-pancreatic dysplasia 2)
TSEN54 (pontocerebellar hypoplasia type 4; NT MGI. (Human Disease Ontology, DOID_0060273))
SCN9A (hsan2d, autosomal recessive)
BCL2 (leukemia/lymphoma, b-cell, 2)
ERCC6, FASLG ({lung cancer, susceptibility to})
BTNL2 ({sarcoidosis, susceptibility to, 2})
MYP7 (myopia 7)
TRPM7 ({amyotrophic lateral sclerosis-parkinsonism/dementia complex, susceptibility to})
PRBNS (pierre robin syndrome)
TOP2A (dna topoisomerase ii, resistance to inhibition of, by amsacrine)
SCN11A (episodic pain syndrome, familial, 3)
PMP22 (charcot-marie-tooth disease, type 1e)
TNNI3 (cardiomyopathy, dilated, 1ff)
TRAPPC2 (spondyloepiphyseal dysplasia tarda)
PCSK9 ({low density lipoprotein cholesterol level qtl 1})
SHANK2 ({autism susceptibility 17})
LPL (lipoprotein lipase deficiency)
RUBCN (?spinocerebellar ataxia, autosomal recessive 15)
DNAJB2 (spinal muscular atrophy, distal, autosomal recessive, 5)
CDH1 ({breast cancer, lobular})
NRAS, PTEN (thyroid carcinoma, follicular, somatic)
HPC4 ({prostate cancer, susceptibility to, 4})
ERCC5 (xeroderma pigmentosum, group g/cockayne syndrome)
LAMA2 (muscular dystrophy, congenital, due to partial lama2 deficiency)
CHEK2 ({prostate cancer, familial, susceptibility to})
TCF12 (craniosynostosis 3)
TRAF3 ({herpes simplex encephalitis, susceptibility to, 3})
SNAP29 (cerebral dysgenesis, neuropathy, ichthyosis, and palmoplantar keratoderma syndrome)
POMK (muscular dystrophy-dystroglycanopathy (congenital with brain and eye anomalies), type a, 12)
COL2A1 (vitreoretinopathy with phalangeal epiphyseal dysplasia)
